GO term: calcium-independent cell-matrix adhesion
Species: Bos taurus
Database: Gene Ontology annotations
Description: The binding of a cell to the extracellular matrix via adhesion molecules that do not require the presence of calcium for the interaction.
Identifier: GO:0007161
Parent terms: is a cell-matrix adhesion
Aspect: biological process
Evidence codes: IBA biological aspect of ancestor

Genes annotated directly (1):
- VWA2 (von Willebrand factor A domain containing 2): involved in, IBA
